DTL (denticleless E3 ubiquitin protein ligase adapter) (part 2 of 2)
Homo sapiens, TFLink, small- and large-scale evidence

Targets, continued:
MED30, MED6, MEF2B, MEF2C, MEGF10, MEGF11, MEGF8, MEI1, MEIKIN, MEIS1, MEIS3, MELK, MEN1, MEPCE, METRNL, METTL17, METTL22, METTL25B, METTL4, METTL5, METTL6, MFAP3, MFAP3L, MFAP4, MFAP5,
MFGE8, MFHAS1, MFNG, MFRP, MFSD11, MFSD2A, MFSD2B, MGAT3, MGAT5, MGAT5B, MGLL, MGP, MGRN1, MGST3, MIA3, MICAL1, MICAL2, MICAL3, MICALL2, MICB, MICOS13, MIDEAS, MIEF1, MIER2, MIGA2,
MIIP, MINDY3, MINK1, MIOS, MIP, MIR9-1HG, MKLN1, MKNK1, MKRN2OS, MLIP, MLKL, MLLT6, MLPH, MLST8, MLXIP, MLXIPL, MME, MMEL1, MMP14, MMP19, MMP26, MMP27, MMRN2, MMS19, MNMIP1,
MNT, MOB2, MOB3C, MOBP, MOK, MON1B, MORC2, MORF4L1, MOSMO, MOV10, MOXD1, MPEG1, MPHOSPH9, MPO, MPP2, MPP3, MPP7, MPPE1, MPPED1, MPPED2, MPRIP, MPST, MPV17, MRC2, MREG,
MRM2, MROH1, MROH2A, MROH7, MRPL10, MRPL11, MRPL2, MRPL24, MRPL28, MRPL33, MRPL37, MRPL38, MRPL43, MRPL55, MRPL9, MRPS14, MRPS2, MRPS22, MRPS28, MRPS5, MRPS6, MRTFB, MS4A1, MS4A18, MS4A3,
MS4A6A, MSANTD4, MSH5, MSH6, MSI2, MSL2, MSRB1, MSRB2, MSRB3, MST1R, MT-CO3, MT-CYB, MT-ND2, MT-ND3, MT-ND5, MT-ND6, MT1A, MT4, MTA2, MTBP, MTCH1, MTCL1, MTCL2, MTERF4, MTFR1,
MTFR1L, MTG2, MTHFD1, MTHFSD, MTMR11, MTMR4, MTOR, MTREX, MTRNR2L1, MTRNR2L3, MTRNR2L4, MTRNR2L7, MTSS1, MTSS2, MTX1, MUC1, MUC12, MUC13, MUC16, MUC17, MUC20, MUC21, MUC3A, MUC6, MUCL3,
MUS81, MVB12B, MVK, MVP, MXD4, MXI1, MYB, MYBBP1A, MYBPHL, MYC, MYCBPAP, MYEOV, MYG1, MYH11, MYH14, MYH3, MYH6, MYH7, MYL12B, MYL2, MYL3, MYL5, MYL6, MYLK, MYLK2,
MYLK3, MYO10, MYO15A, MYO15B, MYO18A, MYO18B, MYO19, MYO1A, MYO1C, MYO1D, MYO1F, MYO3A, MYO7A, MYO7B, MYO9A, MYOCOS, MYOD1, MYOF, MYOM2, MYOM3, MYOZ3, MYPN, MYT1L, MYZAP, MZB1,
MZF1, N4BP1, NAA40, NAA60, NAAA, NABP2, NACC2, NADK2, NAGK, NAGLU, NAGPA, NAP1L5, NAPA, NAPG, NAPRT, NARF, NAT1, NAT10, NAT8, NAT9, NAV1, NBEA, NBEAL2, NCALD, NCAM1,
NCAPD2, NCAPG2, NCDN, NCF2, NCF4, NCK1, NCKAP1, NCKIPSD, NCMAP, NCOA1, NCOA6, NCOR2, NCR2, NCR3, NCSTN, NDNF, NDRG1, NDRG2, NDRG3, NDRG4, NDST1, NDST2, NDUFA3, NDUFAF2, NDUFAF6,
NDUFB11, NDUFB2, NDUFB3, NDUFB9, NDUFS2, NDUFS8, NDUFV1, NECAB2, NECAB3, NECAP1, NECTIN1, NECTIN2, NECTIN4, NEDD4L, NEFM, NEK3, NEK8, NELFCD, NELL1, NEMP2, NEURL1, NEURL4, NEUROD1, NEUROD2, NEUROD4,
NEXMIF, NEXN, NFASC, NFAT5, NFATC1, NFE2L1, NFIA, NFIX, NFKB1, NFKB2, NFKBIB, NFX1, NGEF, NHEJ1, NHERF1, NHERF2, NHSL2, NHSL3, NIBAN2, NIBAN3, NIF3L1, NIFK, NIN, NINJ2, NIP7,
NIPAL2, NISCH, NKAIN3, NKTR, NKX2-5, NLGN2, NLN, NLRC3, NLRC5, NLRP1, NLRP11, NLRP4, NLRP6, NLRX1, NME2, NMRK1, NMT1, NMUR1, NNMT, NOBOX, NOC4L, NOD2, NODAL, NOL10, NOL3,
NOL8, NOP16, NOP2, NOP53, NOP56, NOS1, NOS3, NOSIP, NOSTRIN, NOTCH3, NOTCH4, NOX4, NPAS2, NPAS4, NPEPL1, NPHP3, NPHP4, NPHS1, NPIPB2, NPLOC4, NPM2, NPR1, NPR2, NPR3, NR1H2,
NR1H3, NR1I2, NR2C2, NR2E1, NR3C1, NR4A1, NRBP1, NRCAM, NREP, NRGN, NRIP1, NRL, NRP1, NRP2, NRSN2, NRXN1, NRXN2, NRXN3, NSD2, NSD3, NSF, NSRP1, NSUN4, NSUN7, NT5C3B,
NT5DC2, NT5DC4, NTAN1, NTF4, NTRK1, NTRK3, NTSR1, NUCB1, NUCB2, NUCLEOLIN, NUDCD3, NUDT14, NUDT17, NUDT5, NUFIP1, NUFIP2, NUMA1, NUMBL, NUP133, NUP155, NUP205, NUP210L, NUP214, NUP85, NUP93,
NUTM2D, NXF1, NXF3, NXN, NXNL2, NXPH1, NXPH4, NYAP1, NYX, OAF, OAS3, OAT, OAZ1, OAZ2, OAZ3, OBP2A, OBSCN, OBSL1, OCA2, OCIAD1, OCLN, ODAD1, ODAD2, ODF2L, OFCC1,
OGA, OGDHL, OGFOD3, OGG1, OLFM1, OLFM2, OLFML2B, OLFML3, OLIG3, OPA1, OPALIN, OPN4, OPN5, OPRK1, OPRM1, OR10G2, OR10H1, OR10H2, OR11A1, OR13A1, OR13C2, OR1L6, OR1N2, OR2H1, OR2M3,
OR2V1, OR4D2, OR51D1, OR51E1, OR51F2, OR51M1, OR52W1, OR6N1, OR6V1, OR7C1, OR9A4, ORMDL3, OS9, OSBPL10, OSBPL2, OSBPL5, OSBPL7, OSCAR, OSCP1, OSER1, OSGEP, OSGEPL1, OSM, OSR2, OSTM1,
OTOF, OTOG, OTOS, OTP, OXLD1, OXR1, P2RX3, P2RX6, P2RX7, P2RY6, P3H1, P3H2, P3H3, P3H4, PABIR2, PABIR3, PABPC1L, PABPC4, PABPN1L, PACS1, PACSIN2, PAF1, PAFAH2, PAGR1, PAH,
PAK1, PAK2, PALLD, PALM, PALM2AKAP2, PALS2, PAM, PAN2, PANK2, PAPLN, PAPOLB, PARD3, PARD3B, PARP10, PARP12, PARP3, PARVA, PARVB, PARVG, PASK, PATJ, PATL2, PAX2, PAX3, PAX5,
PAX6, PAX8, PBOV1, PBX1, PBX2, PC, PCBP2, PCBP3, PCBP4, PCDH1, PCDH10, PCDH7, PCDH8, PCDHAC2, PCGF1, PCGF2, PCID2, PCK2, PCLAF, PCMTD2, PCNT, PCNX1, PCNX2, PCOLCE, PCP4L1,
PCSK6, PCSK7, PCYT1A, PCYT2, PDAP1, PDCD2, PDCL3, PDE11A, PDE1B, PDE2A, PDE4A, PDE4B, PDE4C, PDE4D, PDE6B, PDE6C, PDE6H, PDE8A, PDGFD, PDGFRB, PDGFRL, PDIA4, PDIA6, PDLIM4, PDLIM7,
PDP1, PDPK1, PDPN, PDPR, PDXK, PDYN, PDZD7, PDZD8, PDZK1IP1, PEAK1, PEAR1, PEG3, PELP1, PEMT, PEPD, PER1, PER2, PERM1, PET100, PEX1, PEX11G, PEX13, PEX16, PEX2, PEX39,
PEX5, PEX5L, PFAS, PFKFB1, PFKFB3, PFKFB4, PFKM, PGA3, PGAP3, PGBD3, PGBD5, PGBDF, PGC, PGF, PGGHG, PGLYRP2, PGLYRP4, PHACTR3, PHB1, PHC1, PHC2, PHC3, PHF1, PHF12, PHF19,
PHF20, PHF20L1, PHF23, PHGR1, PHKG2, PHLDB1, PHLDB2, PHOSPHO1, PHOSPHO2, PHOX2A, PHTF1, PHYHIP, PHYKPL, PIANP, PIERCE1, PIEZO1, PIF1, PIGB, PIGBOS1, PIGF, PIGL, PIGO, PIGT, PIH1D1, PIK3AP1,
PIK3C2B, PIK3C2G, PIK3R1, PILRA, PILRB, PINX1, PIP4K2A, PIP4P2, PIP5KL1, PIPOX, PISD, PITPNA, PITPNB, PITPNC1, PITPNM1, PITPNM2, PITRM1, PITX2, PJA1, PKD1, PKD1L2, PKD2, PKD2L1, PKDCC, PKIG,
PKLR, PKM, PKMYT1, PKN1, PKNOX2, PKP3, PKP4, PLA1A, PLA2G15, PLA2G4C, PLA2G4E, PLA2G6, PLAA, PLAAT2, PLAAT4, PLAUR, PLB1, PLBD1, PLCB1, PLCB2, PLCB3, PLCD3, PLCD4, PLCG1, PLCG2,
PLCH1, PLCL1, PLD1, PLD2, PLD3, PLEC, PLEKHA3, PLEKHA4, PLEKHA5, PLEKHA6, PLEKHA7, PLEKHB1, PLEKHG2, PLEKHG3, PLEKHG4, PLEKHG5, PLEKHG6, PLEKHH1, PLEKHH3, PLEKHM1, PLEKHM3, PLEKHO1, PLIN3, PLK3, PLK5,
PLOD1, PLOD3, PLP1, PLPP4, PLPPR1, PLPPR2, PLSCR1, PLTP, PLXNA1, PLXNA2, PLXNA3, PLXNA4, PLXNB1, PLXND1, PMEL, PMEPA1, PMFBP1, PML, PNCK, PNKD, PNLDC1, PNLIPRP1, PNOC, PNPLA6, PNPLA8,
PNPO, PODNL1, POFUT2, POGLUT1, POGLUT3, POGZ, POLA2, POLD1, POLD2, POLDIP3, POLE, POLE2, POLG, POLH, POLM, POLR1C, POLR1E, POLR2A, POLR2B, POLR2C, POLR2F, POLR2H, POLR2M, POLR3E, POLRMT,
POMC, POMGNT1, POMT2, POP4, POR, POU2AF1, POU2F2, POU5F1, POU6F2, PP2D1, PPA2, PPAN, PPARG, PPARGC1B, PPCDC, PPEF2, PPFIA3, PPFIA4, PPFIBP2, PPIH, PPIL2, PPM1A, PPM1F, PPM1H, PPM1M,
PPM1N, PPOX, PPP1CA, PPP1CC, PPP1R10, PPP1R11, PPP1R12C, PPP1R13B, PPP1R13L, PPP1R14C, PPP1R15A, PPP1R1A, PPP1R1B, PPP1R21, PPP1R2C, PPP1R37, PPP1R3E, PPP1R42, PPP1R9B, PPP2R2C, PPP2R3A, PPP2R5A, PPP2R5B, PPP2R5D, PPP2R5E,
PPP3CA, PPP3R2, PPP4R1, PPP4R3B, PPP5C, PPP5D1P, PPP6R1, PPP6R2, PPRC1, PPT2, PPWD1, PRAC1, PRAC2, PRADC1, PRAME, PRB2, PRCD, PRCP, PRDM11, PRDM15, PRDM8, PRDX2, PRDX3, PREB, PRH1,
PRICKLE4, PRKACA, PRKAR1A, PRKAR1B, PRKCB, PRKCG, PRKCH, PRKCSH, PRKD2, PRKD3, PRKG2, PRLH, PRLHR, PRLR, PRMT1, PRMT5, PRMT8, PROC, PROCA1, PROCR, PRODH2, PROK2, PROKR2, PROM2, PROP1,
PROSER1, PROZ, PRPF19, PRPF31, PRPF38B, PRPF40A, PRPF40B, PRPF8, PRR14, PRR16, PRR27, PRR29, PRR4, PRR5-ARHGAP8, PRR5L, PRRC2A, PRRC2B, PRRG3, PRRT1, PRRT2, PRSS1, PRSS16, PRSS22, PRSS23, PRSS3,
PRSS33, PRSS36, PRSS8, PRTG, PRUNE2, PRX, PRXL2A, PSD, PSD3, PSD4, PSEN2, PSG11, PSG2, PSG7, PSG8, PSMA5, PSMB3, PSMC5, PSMC6, PSMD1, PSMD11, PSMD3, PSMD4, PSME1, PSORS1C2,
PSRC1, PTAFR, PTCH1, PTGER1, PTGES3L, PTGIR, PTGIS, PTH1R, PTH2, PTK2, PTK2B, PTK7, PTMS, PTOV1, PTP4A3, PTPN13, PTPN18, PTPN2, PTPN21, PTPN3, PTPN5, PTPN6, PTPN7, PTPRF, PTPRG,
PTPRJ, PTPRN, PTPRN2, PTPRO, PTPRS, PTPRT, PTPRU, PTTG2, PTX3, PTX4, PUF60, PUM2, PUS10, PWWP2A, PXK, PXMP2, PXN, PXT1, PXYLP1, PYCR1, PYCR3, PYGB, PYGM, PYGO2, PYROXD2,
PZP, QARS1, QPCT, QPCTL, QRFP, QRICH1, R3HCC1, R3HDML, RAB11FIP1, RAB11FIP3, RAB11FIP4, RAB11FIP5, RAB13, RAB15, RAB17, RAB1A, RAB27A, RAB2B, RAB30, RAB31, RAB34, RAB37, RAB3B, RAB3IL1, RAB4B,
RAB6A, RAB7B, RABAC1, RABGAP1, RABGGTA, RABL3, RAC2, RACGAP1, RAD1, RAD21L1, RAD23A, RAD51AP1, RAD51B, RAD54L, RAD54L2, RAD9A, RAET1E, RAG1, RAI1, RAI14, RALBP1, RALGAPA2, RALY, RAMP3, RANBP1,
RANBP17, RAP1GAP2, RAPGEF2, RAPGEF3, RAPGEF4, RAPGEF5, RAPGEFL1, RAPSN, RARA, RASAL1, RASAL2, RASAL3, RASGEF1C, RASGRF1, RASGRF2, RASGRP1, RASGRP2, RASGRP4, RASIP1, RASL10A, RASL10B, RASSF4, RASSF7, RAVER1, RBCK1,
RBFOX1, RBFOX2, RBFOX3, RBM10, RBM17, RBM19, RBM20, RBM25, RBM34, RBM47, RBM5, RBM6, RBM8A, RBMS1, RBMS2, RBMS3, RBMXL1, RBP1, RBP5, RBPJ, RBPJL, RBPMS, RBPMS2, RCAN2, RCAN3,
RCBTB2, RCC1L, RCL1, RCN3, RCVRN, RDH12, RDH5, REC8, RECQL5, REEP1, REEP5, REG1B, REG3A, RELA, REM1, REM2, RERG, RESP18, REV1, RFC1, RFPL2, RFTN1, RFX2, RFX4, RGL2,
RGL3, RGMA, RGR, RGS10, RGS12, RGS14, RGS20, RGS22, RGS3, RGS6, RGS8, RGS9, RGSL1, RHBDD1, RHBDD2, RHBDF1, RHBDF2, RHBG, RHEX, RHNO1, RHOA, RHOBTB1, RHOC, RHOH, RHOQ,
RIBC1, RIIAD1, RIMBP2, RIMKLB, RIN1, RINL, RIOX2, RIPK3, RIPOR1, RIPOR3, RMDN2, RMDN3, RMND5B, RNASE12, RNASET2, RND1, RND3, RNF10, RNF112, RNF123, RNF130, RNF135, RNF139, RNF145, RNF166,
RNF167, RNF207, RNF212, RNF212B, RNF213, RNF215, RNF216, RNF217, RNF220, RNF222, RNF223, RNF25, RNF31, RNF39, RNF41, RNF43, RNFT1, RNFT2, RNPS1, ROBO1, ROBO2, ROBO3, ROM1, RORA, RORC,
RPA2, RPAP1, RPGRIP1, RPH3AL, RPL12, RPL15, RPL23A, RPL26L1, RPL27A, RPL29, RPL31, RPL36, RPL36AL, RPL37A, RPL4, RPL7L1, RPL8, RPS16, RPS17, RPS25, RPS27, RPS6KA2, RPS6KB2, RPS6KC1, RPS8,
RPTOR, RPUSD4, RRBP1, RRM1, RRP12, RRP36, RSF1, RSKR, RSPH10B, RSPH10B2, RSPO2, RTEL1, RTKN, RTN1, RTN2, RTN4IP1, RTN4R, RTRAF, RUBCN, RUFY4, RUNDC1, RUNDC3A, RUNX1, RUNX1T1, RUSC1,
RUVBL1, RUVBL2, RWDD4, RXRB, RYR1, RYR2, RYR3, S100A13, S100A14, S100A16, S100A4, S100A5, S100A7, S1PR1, S1PR5, SAAL1, SACK1A, SACK1E, SACK1F, SACK1H, SACM1L, SAFB2, SALL4, SAMD11, SAMD12,
SAMD13, SAMD14, SAMD3, SAMD4B, SAMD8, SAMM50, SAP30BP, SAP30L, SARM1, SARS1, SARS2, SART1, SAXO4, SAXO5, SBK3, SBNO1, SBNO2, SBSN, SCAF1, SCAMP3, SCAMP5, SCAP, SCARB1, SCARB2, SCARF1,
SCARF2, SCG3, SCGB1A1, SCGB2A2, SCGB3A2, SCIN, SCLY, SCMH1, SCN1B, SCN4A, SCN4B, SCN5A, SCNN1A, SCNN1B, SCRIB, SCRN1, SCRT2, SCTR, SCUBE1, SCUBE2, SDC3, SDCBP2, SDF2, SDK1, SDK2,
SDSL, SEC11A, SEC13, SEC14L1, SEC14L2, SEC14L3, SEC14L5, SEC14L6, SEC24D, SEC31A, SEC31B, SEC61A1, SEH1L, SELENBP1, SELENOM, SELENOP, SELENOW, SELP, SELPLG, SEMA3B, SEMA3F, SEMA4A, SEMA4B, SEMA4C, SEMA4D,
SEMA4F, SEMA4G, SEMA5A, SEMA5B, SEMA6C, SENP2, SENP3, SENP5, SEPTIN12, SEPTIN3, SEPTIN4, SEPTIN5, SEPTIN9, SERF2, SERGEF, SERINC2, SERP1, SERPINA1, SERPINA3, SERPINA9, SERPINB13, SERPINB2, SERPIND1, SERPINF1, SERPING1,
SERPINH1, SERTAD4, SESN2, SETD2, SETD3, SETD5, SETD9, SETMAR, SETX, SEZ6, SEZ6L, SEZ6L2, SF1, SF3B2, SF3B3, SF3B6, SFI1, SFMBT2, SFN, SFTA2, SFTPC, SFXN2, SFXN3, SFXN5, SGCA,
SGIP1, SGK2, SGO2, SGPL1, SGSH, SGSM1, SGSM2, SGSM3, SGTB, SH2B1, SH2D2A, SH2D3A, SH2D3C, SH2D6, SH3BP1, SH3BP2, SH3BP5L, SH3GL1, SH3GLB2, SH3RF2, SH3TC1, SHANK1, SHANK2, SHARPIN, SHC1,
SHC2, SHD, SHF, SHFL, SHISA7, SHKBP1, SHMT2, SHOC1, SHQ1, SHROOM1, SIAE, SIDT1, SIGLEC1, SIGLEC7, SIGLEC8, SIGLEC9, SIGLECL1, SIGMAR1, SIL1, SIN3B, SIPA1L1, SIPA1L3, SIRAL1, SIRPD, SIRT1,
SIRT2, SIRT4, SIRT6, SIRT7, SIT1, SIX1, SKAP2, SKIC2, SKIC3, SKIC8, SKIL, SKP1, SKP2, SLA, SLC11A2, SLC12A3, SLC12A4, SLC12A5, SLC12A6, SLC12A8, SLC12A9, SLC13A2, SLC13A3, SLC13A5, SLC15A2,
SLC15A3, SLC16A13, SLC16A3, SLC16A5, SLC17A4, SLC17A6, SLC17A7, SLC18A3, SLC1A3, SLC1A6, SLC22A17, SLC22A23, SLC22A5, SLC22A7, SLC22A8, SLC23A1, SLC23A3, SLC24A1, SLC24A4, SLC25A12, SLC25A39, SLC25A42, SLC25A48, SLC26A10P, SLC26A4,
SLC26A6, SLC26A9, SLC27A1, SLC27A3, SLC28A1, SLC29A1, SLC29A4, SLC2A10, SLC2A11, SLC2A14, SLC2A8, SLC30A3, SLC34A1, SLC35A2, SLC35B1, SLC35B2, SLC35D4, SLC35E1, SLC35F4, SLC35F5, SLC35G2, SLC35H1, SLC36A3, SLC38A10, SLC38A12,
SLC38A3, SLC38A5, SLC38A8, SLC39A1, SLC39A13, SLC39A14, SLC39A4, SLC3A2, SLC41A1, SLC43A1, SLC43A2, SLC43A3, SLC44A2, SLC44A4, SLC45A2, SLC45A4, SLC47A1, SLC48A1, SLC49A3, SLC4A1, SLC4A10, SLC4A2, SLC4A5, SLC4A8, SLC50A1,
SLC51A, SLC5A1, SLC5A10, SLC5A11, SLC5A5, SLC5A6, SLC5A9, SLC61A1, SLC66A2, SLC67A1, SLC68A1, SLC6A12, SLC6A13, SLC6A16, SLC6A2, SLC6A20, SLC6A3, SLC6A4, SLC6A9, SLC7A1, SLC7A6, SLC7A7, SLC7A8, SLC8A3, SLC8B1,
SLC9A1, SLC9A2, SLC9A8, SLC9D1, SLCO1B7, SLCO1C1, SLCO2A1, SLCO2B1, SLCO4A1, SLFN11, SLFNL1, SLIRP, SLIT1, SLIT2, SLIT3, SLTM, SMAD1, SMAD3, SMARCA4, SMARCD1, SMARCD3, SMC6, SMCHD1, SMCO2, SMDT1,
SMG5, SMG6, SMG7, SMG8, SMG9, SMIM22, SMIM35, SMIM36, SMIM5, SMIM9, SMO, SMOC1, SMOX, SMPD1, SMPDL3A, SMTN, SMTNL2, SMU1, SMUG1, SMYD1, SMYD3, SNAP47, SNAP91, SNAPC1, SNCAIP,
SNCG, SND1, SNPH, SNRNP200, SNRNP70, SNRPA, SNRPC, SNTA1, SNUPN, SNX1, SNX11, SNX24, SNX25, SNX27, SNX30, SNX8, SNX9, SOCS1, SOFU1, SON, SORBS2, SORBS3, SORCS1, SORCS2, SORCS3,
SORL1, SORT1, SOS1, SOX13, SOX2, SOX5, SOX6, SP100, SP110, SP6, SP7, SP8, SPA17, SPAAR, SPACA3, SPACA6, SPACDR, SPAG1, SPAG17, SPAG5, SPAG8, SPAG9, SPART, SPATA1, SPATA20,
SPATA3, SPATA31F1, SPATA31G1, SPATA6, SPATA8, SPATS2L, SPDYE4, SPECC1, SPEF2, SPEG, SPEM2, SPG11, SPG21, SPHK2, SPHKAP, SPI1, SPICE1, SPIDR, SPIN2A, SPIN2B, SPINDOC, SPINK4, SPINK5, SPINT1, SPIRE1,
SPN, SPNS1, SPNS2, SPNS3, SPOCK2, SPOUT1, SPPL2B, SPPL3, SPRED3, SPRR2A, SPRR2F, SPRYD3, SPSB1, SPTA1, SPTAN1, SPTBN1, SPTBN2, SPTSSB, SPZ1, SQLE, SRA1, SRC, SRCIN1, SRD5A2, SREBF1,
SRGAP1, SRGAP3, SRGN, SRL, SRP68, SRP9, SRPK2, SRPRA, SRRM2, SRRM3, SRRT, SRSF1, SRSF2, SRSF5, SS18L1, SSBP2, SSBP3, SSBP4, SSH1, SSH2, SSPN, SSR2, SSR4, SST, SSTR3,
SSUH2, ST3GAL1, ST3GAL3, ST6GAL1, ST6GALNAC1, ST6GALNAC2, ST6GALNAC4, ST7L, ST8SIA4, ST8SIA5, ST8SIA6, STAB1, STAC3, STAG3, STAR, STARD10, STARD13, STARD3, STARD5, STARD7, STAT1, STAT2, STAT3, STAT4, STAT6,
STBD1, STC2, STEAP2, STIM1, STIMATE, STIP1, STK10, STK11IP, STK17A, STK32B, STK33, STK36, STK38, STMN2, STOML1, STOML2, STON1, STPG1, STPG4, STRA8, STRADA, STRIP1, STRN4, STT3A, STX16,
STX1B, STX3, STXBP1, STXBP2, STYXL1, STYXL2, SUB1, SUCLG1, SUGP1, SULF1, SULF2, SULT1C2, SULT2B1, SUMO2, SUN1, SUN3, SUOX, SUPT3H, SUPT4H1, SUPT5H, SUSD3, SUSD4, SUV39H1, SV2B, SVIL,
SYBU, SYCE1L, SYCP1, SYDE1, SYN1, SYN2, SYN3, SYNC, SYNDIG1, SYNGAP1, SYNGR1, SYNPO, SYNPO2, SYNPO2L, SYPL1, SYT13, SYT3, SYT5, SYT7, SYT9, SYTL1, SZT2, TAB1, TAC3, TAC4,
TACC1, TACC2, TACR2, TADA3, TAF1, TAF12, TAF15, TAF1C, TAF4, TAF6L, TAFA2, TAFA3, TAFAZZIN, TAL1, TAMM41, TANC2, TANGO2, TANGO6, TAOK2, TAP1, TAP2, TAPBP, TAPBPL, TARBP1, TARDBP,
TARS1, TARS2, TAT, TAX1BP1, TBC1D1, TBC1D10A, TBC1D10B, TBC1D10C, TBC1D17, TBC1D20, TBC1D8, TBC1D9, TBCB, TBCC, TBCCD1, TBCD, TBCEL, TBKBP1, TBPL1, TBX19, TBX4, TBXT, TC2N, TCAIM, TCAP,
TCEA3, TCF12, TCF19, TCF20, TCF25, TCF3, TCF7, TCF7L2, TCHP, TCOF1, TCP10L, TDRD10, TDRKH, TEAD2, TECPR2, TEDC2, TEFM, TEKT3, TEKT5, TENM4, TENT4A, TEP1, TEPSIN, TERF1, TERF2,
TERT, TESC, TESK1, TESMIN, TET3, TEX19, TEX2, TEX261, TEX264, TEX35, TEX47, TEX51, TEX52, TF, TFAP2A, TFAP2E, TFAP4, TFE3, TFEB, TFF2, TFG, TFIP11, TFR2, TG, TGFB1I1,
TGFB3, TGFBI, TGFBR1, TGM2, TGM5, TGM7, TGOLN2, THADA, THBS2, THBS3, THEM5, THEM6, THEMIS2, THOC5, THRA, TIAM1, TIE1, TIGAR, TIGD3, TIGIT, TIMD4, TIMP4, TINAGL1, TJAP1, TKFC,
TKT, TLCD1, TLCD3A, TLCD3B, TLE1, TLE2, TLE4, TLE5, TLE6, TLK2, TLL2, TLN1, TLN2, TLNRD1, TLR3, TLX1, TM4SF1, TM4SF18, TM4SF5, TM7SF2, TM9SF4, TMBIM1, TMC6, TMC8, TMCC2,
TMEFF2, TMEM105, TMEM109, TMEM114, TMEM120A, TMEM120B, TMEM125, TMEM126B, TMEM131L, TMEM132B, TMEM134, TMEM143, TMEM145, TMEM151B, TMEM163, TMEM170A, TMEM175, TMEM178A, TMEM179, TMEM179B, TMEM18, TMEM184A, TMEM184B, TMEM204, TMEM208,
TMEM213, TMEM214, TMEM238L, TMEM248, TMEM25, TMEM253, TMEM256, TMEM256-PLSCR3, TMEM273, TMEM37, TMEM38B, TMEM40, TMEM44, TMEM45A, TMEM54, TMEM63B, TMEM63C, TMEM70, TMEM74B, TMEM79, TMEM86A, TMEM86B, TMEM8B, TMEM91, TMEM94,
TMIGD3, TMOD1, TMPRSS4, TMPRSS5, TMPRSS7, TMT1B, TNF, TNFAIP1, TNFAIP8, TNFRSF11B, TNFRSF13B, TNFRSF13C, TNFRSF14, TNFRSF1A, TNFRSF1B, TNFSF8, TNFSF9, TNIK, TNIP1, TNIP3, TNK1, TNK2, TNN, TNNC1, TNNC2,
TNNI1, TNNI3, TNNI3K, TNNT1, TNNT2, TNNT3, TNP2, TNRC18, TNRC6A, TNS1, TNS2, TNS4, TNXB, TOGARAM2, TOLLIP, TOM1, TOM1L1, TOM1L2, TOMM40, TOMM40L, TOMM7, TONSL, TOP1, TOP1MT, TOP3B,
TOX4, TP53, TP53BP1, TP53I13, TP53I3, TP53TG5, TP73, TPD52, TPGS2, TPI1, TPM1, TPM3, TPM4, TPPP2, TPPP3, TPR, TPRG1, TPRKB, TPSAB1, TPSB2, TPSG1, TPST2, TRABD2A, TRAC, TRADD,
TRAF2, TRAF4, TRAF7, TRAIP, TRAJ27, TRAJ4, TRAJ44, TRAJ45, TRAJ48, TRAPPC14, TRAPPC2L, TRAPPC4, TRAPPC9, TRAV27, TRBJ1-6, TRBV4-2, TRBV9, TRDJ2, TREML1, TREML2, TREML4, TRERF1, TREX1, TRGV3, TRIM10,
TRIM14, TRIM27, TRIM29, TRIM3, TRIM31, TRIM39, TRIM4, TRIM41, TRIM46, TRIM50, TRIM52, TRIM54, TRIM55, TRIM62, TRIM66, TRIM7, TRIO, TRIOBP, TRIP12, TRIP6, TRMT10B, TRMT13, TRMT2A, TRMT44, TRMU,
TRO, TRPC4AP, TRPM4, TRPM8, TRPV1, TRPV3, TRPV5, TSC2, TSEN2, TSFM, TSGA10, TSHZ2, TSKS, TSLIG3A, TSLP, TSN, TSNAX, TSPAN1, TSPAN11, TSPAN15, TSPAN18, TSPAN3, TSPAN9, TSPOAP1, TSPYL2,
TSSK4, TTBK1, TTC12, TTC13, TTC16, TTC17, TTC21A, TTC21B, TTC22, TTC24, TTC28, TTC39A, TTC39C, TTC7A, TTC7B, TTC9, TTF2, TTL, TTLL3, TTLL4, TTLL8, TTLL9, TTYH1, TTYH3, TUB,
TUBA1C, TUFM, TULP1, TVP23A, TWF2, TWNK, TXNDC11, TXNDC15, TXNDC2, TXNRD1, TYK2, TYROBP, U2AF2, UACA, UBA1, UBAP2L, UBASH3B, UBE2C, UBE2D3, UBE2D4, UBE2E1, UBE2F, UBE2G1, UBE2I, UBE2L6,
UBE2O, UBE2Q1, UBE2V1, UBE2Z, UBE3A, UBE3B, UBE4B, UBL4B, UBN1, UBN2, UBR4, UBR5, UBTF, UBXN10, UBXN11, UBXN6, UCK1, UCK2, UCKL1, UCP2, UEVLD, UFSP1, UGP2, UGT1A5, UGT3A1,
UGT3A2, UIMC1, ULK1, UMOD, UNC13A, UNC13B, UNC13D, UNC45A, UNC5CL, UNC79, UNC93A, UNC93B1, UNK, UPK1A, UPK1B, UPK2, UPP1, UQCC1, UQCRC1, URB1, UROC1, UROS, USB1, USF1, USF2,
USH1C, USP1, USP11, USP20, USP22, USP26, USP3, USP32, USP34, USP35, USP36, USP39, USP40, USP43, USP49, USP5, USP50, USP54, USP7, UTP23, UTP4, UTP6, UTRN, UXS1, VAC14,
VANGL1, VANGL2, VAPB, VARS1, VARS2, VAT1, VAV1, VAV3, VCF1, VCL, VCP, VEGFA, VEGFB, VEPH1, VGLL2, VGLL4, VIL1, VILL, VIPR1, VKORC1, VMA12, VMP1, VNN1, VOPP1, VPREB3,
VPS11, VPS13A, VPS13B, VPS13C, VPS16, VPS28, VPS33B, VPS37B, VPS39, VPS41, VPS4A, VPS52, VPS53, VPS8, VRK2, VRK3, VSIG10, VSIG10L, VSIG4, VSTM2A, VSTM2L, VSTM4, VTCN1, VTI1A, VTI1B,
VWA5B1, VWA5B2, VWCE, VWF, VXN, WAS, WASHC5, WBP2NL, WDCP, WDFY4, WDPCP, WDR11, WDR19, WDR25, WDR27, WDR35, WDR46, WDR59, WDR73, WDR74, WDR83, WDR83OS, WDR89, WDR97, WFDC1,
WFDC2, WFDC3, WFDC8, WFS1, WHR1, WIPF1, WIPF2, WIZ, WLS, WNK1, WNK2, WNK4, WNT1, WNT10A, WNT10B, WNT4, WNT5B, WNT8B, WSB2, WSCD1, WT1, WWOX, WWP2, WWTR1, XAB2,
XAF1, XAGE3, XG, XIRP1, XIRP2, XKR6, XPNPEP1, XPO7, XRCC1, XRCC6, XRN1, XRRA1, XXYLT1, YARS1, YBX2, YBX3, YIF1A, YIF1B, YIPF3, YJU2B, YOD1, YPEL2, YPEL4, YTHDF3, YWHAB,
ZAP70, ZBP1, ZBTB16, ZBTB20, ZBTB25, ZBTB3, ZBTB35, ZBTB39, ZBTB4, ZBTB7B, ZBTB7C, ZBTB9, ZC3H12D, ZC3H14, ZC3H18, ZC3H7A, ZCCHC2, ZCCHC24, ZCCHC4, ZCWPW1, ZDHHC1, ZDHHC11, ZDHHC11B, ZDHHC14, ZDHHC16,
ZDHHC18, ZDHHC5, ZDHHC7, ZEB2, ZFAT, ZFHX2, ZFHX3, ZFHX4, ZFP36, ZFP36L1, ZFPM2, ZFR2, ZFTRAF1, ZFYVE1, ZFYVE16, ZFYVE19, ZFYVE26, ZFYVE27, ZFYVE28, ZIC3, ZKSCAN4, ZMAT4, ZMIZ1, ZMIZ2, ZMYND10,
ZMYND15, ZNF114, ZNF117, ZNF12, ZNF142, ZNF143, ZNF146, ZNF17, ZNF19, ZNF197, ZNF207, ZNF213, ZNF215, ZNF219, ZNF223, ZNF239, ZNF260, ZNF264, ZNF274, ZNF276, ZNF28, ZNF281, ZNF283, ZNF284, ZNF300,
ZNF317, ZNF318, ZNF320, ZNF331, ZNF334, ZNF33B, ZNF341, ZNF345, ZNF346, ZNF358, ZNF362, ZNF366, ZNF382, ZNF384, ZNF385A, ZNF385D, ZNF395, ZNF418, ZNF419, ZNF423, ZNF438, ZNF445, ZNF462, ZNF471, ZNF48,
ZNF502, ZNF503, ZNF512, ZNF513, ZNF514, ZNF521, ZNF524, ZNF527, ZNF529, ZNF530, ZNF540, ZNF544, ZNF548, ZNF557, ZNF558, ZNF565, ZNF568, ZNF570, ZNF571, ZNF574, ZNF580, ZNF581, ZNF585B, ZNF592, ZNF597,
ZNF608, ZNF611, ZNF613, ZNF616, ZNF619, ZNF630, ZNF639, ZNF641, ZNF660, ZNF662, ZNF667, ZNF683, ZNF691, ZNF692, ZNF697, ZNF71, ZNF740, ZNF76, ZNF761, ZNF789, ZNF790, ZNF792, ZNF793, ZNF804B, ZNF827,
ZNF829, ZNF83, ZNF836, ZNF839, ZNF841, ZNF875, ZNHIT3, ZNRD2, ZNRF3, ZNRF4, ZPBP, ZSCAN18, ZSCAN29, ZSCAN30, ZSCAN32, ZSCAN5A, ZSCAN5B, ZSCAN5C, ZSWIM8, ZSWIM9, ZYX, ZZEF1
